Organism: Mus musculus
Source: Mouse Genome Informatics, Mammalian Phenotype annotations of single-gene genotypes

Genes whose perturbation gives this phenotype (2):
- Cacna1s (calcium channel, voltage-dependent, L type, alpha 1S subunit): Cacna1s<mdg>/Cacna1s<mdg> PMID:5041196
- Stim1 (stromal interaction molecule 1): Stim1<tm3Ics>/Stim1<+> PMID:30576443

Phenotype: increased skeletal muscle fiber mitochondrial size
increased size of the cellular organelles responsible for energy production located in skeletal muscle fibers
Identifier: MP:0014652
Synonyms: increased skeletal muscle fiber mitochondrion size; increased skeletal muscle fibre mitochondria size
Parent terms: is a increased mitochondrial size; is a abnormal skeletal muscle fiber mitochondrial size
